B-lymphoblastic leukemia/lymphoma
Homo sapiens, Alliance of Genome Resources disease annotations

A B-cell acute lymphoblastic leukemia that is characterized by the presence of too many B-cell lymphoblasts in the blood and bone marrow.

Identifier: DOID:0080630
Synonyms: acute pre-B-cell leukemia; B-ALL; B-cell leukemia; B-cell leukemias; B-cell lymphocytic leukemia; B-cell lymphocytic leukemias
Parent terms: is a B-cell acute lymphoblastic leukemia; is a B-cell lymphoma
Evidence codes: IAGP association of genotype and phenotype; IDA direct assay; IEP expression pattern; IMP mutant phenotype

Associated genes (48):
- MS4A1 (membrane spanning 4-domains A1): implicated, IDA PMID:19911856
- F3 (coagulation factor III, tissue factor): implicated, IDA PMID:19874310
- THBD (thrombomodulin): marker, IEP PMID:21812019
- CD86 (CD86 molecule): marker, IEP PMID:25179679
- AICDA (activation induced cytidine deaminase): marker, IEP PMID:21133730
- TERT (telomerase reverse transcriptase): marker, IEP PMID:17344921
- GNAS (GNAS complex locus): implicated, IAGP PMID:17020971
- CD40 (CD40 molecule): implicated, IMP PMID:20616215
- APOE (apolipoprotein E): implicated, IAGP PMID:18784741
- TP53 (tumor protein p53): implicated, IAGP PMID:22699455; IAGP PMID:10867151
- BRD2 (bromodomain containing 2): implicated, IMP PMID:14563639
- ABL1 (ABL proto-oncogene 1, non-receptor tyrosine kinase): implicated, IMP PMID:21481795
- IRF4 (interferon regulatory factor 4): marker, IEP PMID:12079517; IEP PMID:12393648
- STAT5A (signal transducer and activator of transcription 5A): marker, IEP PMID:27018255
- TNFSF13 (TNF superfamily member 13): marker, IEP PMID:15488762 | implicated, IMP PMID:15488762
- ERCC2 (ERCC excision repair 2, TFIIH core complex helicase subunit): implicated, IAGP PMID:22739018; IAGP PMID:19484764
- F13A1 (coagulation factor XIII A chain): marker, IEP PMID:16894461
- IFNG (interferon gamma): implicated, IAGP PMID:19757192
- IKZF1 (IKAROS family zinc finger 1): implicated, IAGP PMID:22699455
- IL6 (interleukin 6): marker, IEP PMID:10870116
- ICAM1 (intercellular adhesion molecule 1): marker, IEP PMID:7658704
- CDKN2A (cyclin dependent kinase inhibitor 2A): implicated, IAGP PMID:26104880
- AKR1C3 (aldo-keto reductase family 1 member C3): implicated, IDA PMID:26116659
- ABCG2 (ATP binding cassette subfamily G member 2 (JR blood group)): implicated, IAGP PMID:21918980
- PECAM1 (platelet and endothelial cell adhesion molecule 1): marker, IEP PMID:12673718
- DNMT3B (DNA methyltransferase 3 beta): marker, IEP PMID:15467427
- CCDC50 (coiled-coil domain containing 50): implicated, IDA PMID:19641524
- MYB (MYB proto-oncogene, transcription factor): marker, IEP PMID:21853052
- PRAME (PRAME nuclear receptor transcriptional regulator): marker, IEP PMID:16620968
- BCL11A (BCL11 transcription factor A): implicated, IAGP PMID:11719382
- CTLA4 (cytotoxic T-lymphocyte associated protein 4): marker, IEP PMID:15914560; IEP PMID:16094420
- CD79B (CD79b molecule): marker, IEP PMID:10090943; IEP PMID:9269755 | implicated, IAGP PMID:10552962
- CBL (Cbl proto-oncogene): implicated, IDA PMID:17804547 | marker, IEP PMID:17804547
- IL1RN (interleukin 1 receptor antagonist): marker, IEP PMID:10870116
- FLT3 (fms related receptor tyrosine kinase 3): marker, IEP PMID:8562934
- XRCC1 (X-ray repair cross complementing 1): implicated, IAGP PMID:19484764
- TNFRSF10A (TNF receptor superfamily member 10a): implicated, IAGP PMID:16217763; IAGP PMID:15531454
- DKC1 (dyskerin pseudouridine synthase 1): marker, IEP PMID:18077792
- TNF (tumor necrosis factor): marker, IEP PMID:12010662; IEP PMID:22945689
- IL10 (interleukin 10): marker, IEP PMID:10638947; IEP PMID:22945689 | implicated, IAGP PMID:19573080
- BTK (Bruton tyrosine kinase): implicated, IMP PMID:23045577
- FAS (Fas cell surface death receptor): marker, IEP PMID:12901972
- TFPI (tissue factor pathway inhibitor): implicated, IDA PMID:19874310
- BCL2 (BCL2 apoptosis regulator): implicated, IAGP PMID:16960146; IMP PMID:17296974 | marker, IEP PMID:20001236
- CD40LG (CD40 ligand): implicated, IMP PMID:20882050
- CYP3A5 (cytochrome P450 family 3 subfamily A member 5): implicated, IAGP PMID:21225912
- IL1A (interleukin 1 alpha): implicated, IAGP PMID:19074885
- IL1B (interleukin 1 beta): implicated, IAGP PMID:18271063 | marker, IEP PMID:10870116

Shown not to apply (4):
- XRCC1 : not implicated, IAGP PMID:19484764
- BCL2 : not implicated, IAGP PMID:17959858
- FCGR3A (Fc gamma receptor IIIa): not implicated, IAGP PMID:14563637
- IL10 : not implicated, IAGP PMID:19573080
